Kinase: STK38L (serine/threonine kinase 38 like)
Species: Homo sapiens
Database: KEA3, PhosphoNetworks.rawKSI library
Content: substrates found on protein microarrays (PhosphoNetworks)

Substrates (43):
- CHEK2 (checkpoint kinase 2)
- MT-CO1 (mitochondrially encoded cytochrome c oxidase I)
- ANKS1A (ankyrin repeat and sterile alpha motif domain containing 1A)
- PRKACA (protein kinase cAMP-activated catalytic subunit alpha)
- ZCCHC9 (zinc finger CCHC-type containing 9)
- DDX50 (DExD-box helicase 50)
- FGR (FGR proto-oncogene, Src family tyrosine kinase)
- MTA1 (metastasis associated 1)
- ASPSCR1 (ASPSCR1 tether for SLC2A4, UBX domain containing)
- EIF4A2 (eukaryotic translation initiation factor 4A2)
- EXOSC3 (exosome component 3)
- ZMYM5 (zinc finger MYM-type containing 5)
- SFMBT1 (Scm like with four mbt domains 1)
- RAD51 (RAD51 recombinase)
- NFYB (nuclear transcription factor Y subunit beta)
- UBXN1 (UBX domain protein 1)
- ZAP70 (zeta chain of T cell receptor associated protein kinase 70)
- CTTN (cortactin)
- AURKC (aurora kinase C)
- POP7 (POP7 ribonuclease P/MRP subunit)
- ZSCAN20 (zinc finger and SCAN domain containing 20)
- CSRP3 (cysteine and glycine rich protein 3)
- NOL7 (nucleolar protein 7)
- EIF4B (eukaryotic translation initiation factor 4B)
- ANKRD1 (ankyrin repeat domain 1)
- ASAP3 (ArfGAP with SH3 domain, ankyrin repeat and PH domain 3)
- MAP4K5 (mitogen-activated protein kinase kinase kinase kinase 5)
- XRCC4 (X-ray repair cross complementing 4)
- HK1 (hexokinase 1)
- CSRP1 (cysteine and glycine rich protein 1)
- ZHX1 (zinc fingers and homeoboxes 1)
- ABI2 (abl interactor 2)
- RBM17 (RNA binding motif protein 17)
- PLK1 (polo like kinase 1)
- KHNYN (KH and NYN domain containing)
- OTUD7B (OTU deubiquitinase 7B)
- MAPK8 (mitogen-activated protein kinase 8)
- PINX1 (PIN2 (TERF1) interacting telomerase inhibitor 1)
- PRKCD (protein kinase C delta)
- MYRF (myelin regulatory factor)
- CAMKK1 (calcium/calmodulin dependent protein kinase kinase 1)
- POLR1E (RNA polymerase I subunit E)
- MLX (MAX dimerization protein MLX)
